late endosome to vacuole transport via multivesicular body sorting pathway (GO:0032511)
Mus musculus, miEAA, GO Annotations indirect mature

microRNAs (16):
mmu-miR-122-5p, mmu-miR-124-3p, mmu-miR-1264-3p, mmu-miR-129-5p, mmu-miR-1896, mmu-miR-1954, mmu-miR-1958, mmu-miR-297a-5p, mmu-miR-3064-5p, mmu-miR-3069-5p, mmu-miR-3085-3p, mmu-miR-3087-3p, mmu-miR-340-5p, mmu-miR-3470a, mmu-miR-362-5p, mmu-miR-5134-5p
